microRNA set: GO0007171 activation of transmembrane receptor protein tyrosine kinase activity
Species: Homo sapiens
Database: miEAA, miRWalk GO mature

microRNAs (6):
hsa-miR-615-3p hsa-miR-124-3p hsa-miR-181a-5p hsa-miR-7-5p hsa-miR-335-5p hsa-miR-375-3p
